# HP_HEMIFACIAL_HYPOPLASIA

Organism: Homo sapiens
Source: MSigDB 2026.2.Hs, Human Phenotype Ontology

Hemifacial hypoplasia. Unilateral underdevelopment of the facial tissues, including muscles and bones. [https://orcid.org/0000-0002-2972-5481]

Members (5):
RHOA SIX5 PUF60 SF3B2 CACHD1

Exact source: HP:0011332
